Organism: Homo sapiens
Source: GTRD 20.06
Method: at least one ChIP-seq meta-cluster of the factor in the promoter, -1000 to +100 bp from the transcription start site

Bound genes (616):
AACS ABCA7 ABCC9 ABCF3 ABHD17A AC002310.2 AC005086.2 AC005393.1 AC006435.1 AC007780.1 AC011997.1 AC022098.2 AC025277.1 AC068051.1 AC087664.1 AC097358.2 AC103925.1 AC106028.2 AC113143.1 AC135050.5 AC135178.4 AC135457.1 AC138904.3 ACACA ACAD11
ACER3 ADA ADCY4 ADD3 ADD3-AS1 AF129075.2 AFG1L AIFM1 AKAP9 AL022334.2 AL078604.2 AL121890.2 AL138966.2 AL139099.2 AL157414.1 AL353708.3 AL355075.4 AL627171.1 AL731577.2 ALDOA ALG1L1P ALKBH2 ALOX12B AMER1 AMN1
AMN1-AS1 ANGEL1 ANGPTL6 ANP32A AP000347.2 AP1S3 APLP1 ARAP1 ARHGEF3 ARHGEF39 ARID1A ARIH1 ARL8B ARMH3 ARPC1A ARVCF ASS1P5 ATG5 AURKAIP1 AURKB BANF1 BBLNP1 BCAR3 BCAS3 BFSP1
BLOC1S1 BMS1 BOD1 BORCS6 BRIP1 BRK1 BRWD1 BTF3 BUB1B C11orf65 C11orf68 C1orf87 C6orf141 CAPN9-AS1 CASTOR3P CATSPERG CCDC159 CCDC186 CCIN CCNJ CCT6B CD160 CDC40 CDC42SE1 CDCA7P1
CDH22 CDIP1 CDK4 CDK5R2 CDON CENPM CFAP299 CHFR CIBAR2 CLDN23 CLK4 CLN3 CLN5 CMPK1P2 COIL COLGALT1 COPS3 COQ10A CORO1C CRADD CROCCP3 CTB-30L5.1 CWC25 CYB5B CYP1B1-AS1
DAGLB DCP1A DCUN1D4 DHRS7B DHTKD1 DKKL1 DLL3 DNAI4 DNAJB9 DNAJC11 DRAP1 DRC2 DRC4 DUS2 DVL2 EEPD1 EFCAB7 EGLN3 EIF1AD EIF2D EIF3D ELK1 EMSY EMSY-DT ENO1-AS1
ENPP3 ENSG00000004866 ENSG00000204709 ENSG00000205794 ENSG00000213187 ENSG00000218749 ENSG00000225522 ENSG00000227110 ENSG00000228191 ENSG00000228285 ENSG00000229421 ENSG00000229715 ENSG00000230258 ENSG00000230555 ENSG00000232230 ENSG00000232879 ENSG00000233200 ENSG00000234336 ENSG00000235819 ENSG00000236269 ENSG00000236617 ENSG00000239523 ENSG00000240052 ENSG00000241057 ENSG00000242675
ENSG00000245112 ENSG00000248139 ENSG00000251026 ENSG00000254348 ENSG00000254929 ENSG00000255568 ENSG00000256582 ENSG00000257800 ENSG00000258017 ENSG00000258186 ENSG00000258311 ENSG00000258384 ENSG00000258482 ENSG00000258592 ENSG00000260729 ENSG00000261067 ENSG00000261332 ENSG00000261487 ENSG00000261832 ENSG00000264538 ENSG00000265883 ENSG00000267001 ENSG00000267321 ENSG00000267360 ENSG00000267733
ENSG00000268889 ENSG00000269533 ENSG00000271269 ENSG00000271900 ENSG00000272525 ENSG00000273988 ENSG00000274051 ENSG00000274114 ENSG00000274430 ENSG00000276784 ENSG00000277108 ENSG00000278883 ENSG00000279063 ENSG00000279095 ENSG00000279220 ENSG00000279473 ENSG00000279524 ENSG00000279539 ENSG00000279753 ENSG00000279814 ENSG00000280202 ENSG00000283208 ENSG00000283352 ENTPD1-AS1 EPPK1
ERP44 ESPN EVA1C EXOSC2 FABP5P3 FAM117B FAM234B FBXO31 FBXO33 FCHO2 FES FHL1 FMN2 FOCAD FOXK2 FRMD7 GABPB2 GALNTL5 GATAD2A GCLC GDI2 GIN1 GIT2 GLG1 GNAS-AS1
GNGT1 GRN GSK3A GSN GSTO2 GTF2I GUSBP1 GUSBP11 GUSBP2 GXYLT2 H2AC21 H4C1 HACD2 HAGH HAPLN2 HAUS8 HCFC1R1 HEBP2 HERC5 HEXA HEXA-AS1 HMGN3 HNRNPMP2 IFI44L IFT88
IFTAP IL16 INKA2 INTS1 INTS14 INTS7 INVS IQCH-AS1 ISLR2 ITCH ITGA7 ITGB3BP JHY JMJD4 JMJD6 JPX KAT8 KCNN1 KCTD14 KIF13A KLRK1 KRABD2 KRCC1 KRT18P45 KRT8
LBHD1 LCORL LCP1 LGMN LIN28B LINC00240 LINC00581 LINC00680 LINC01235 LINC01485 LINC01641 LINC02044 LIPA LL22NC01-81G9.3 LOC100422497 LOC105372710 LOC105374235 LOC124900192 LOC124903398 LOC124903956 LOC124904242 LOC127814295 LOXL2 LRRC40 LRRC41
LRRC51 LRRC63 LTK LUZP1 LYN LYPD5 LYPLA2 MAGT1 MAP1LC3B MAP3K7 MAP4 MAP4K5 MARCHF8 MAU2 MB MDC1 MDH1 MED21 MED23 MET Metazoa_SRP MIR3162 MIR3908 MIR4279 MIR4482
MIR5188 MIX23 MKKS MKRN2 MLST8 MORF4L1P5 MPHOSPH8 MRPL39 MRPS22 MRPS31 MRPS33 MTF2 MTFMT MTND1P14 MTO1 MYO9B NAE1 NAGA NANOGNB NAPSA NBEA NCKAP1L NDC1 NDUFS7 NEU1
NEUROD2 NFKBIB NHLRC4 NLE1 NME9 NOL11 NOL6 NONO NPHS1 NR4A1 NSUN2 NUCB1-AS1 NUF2 NUMA1 OGG1 OR1X5P ORAI3 P3H2 P3H2-AS1 PA2G4 PAFAH2 PAK5 PALMD PARS2 PCAT19
PCGF1 PDZD2 PDZD7 PES1 PHF19 PIGQ PIPOX PLA2G15 PMM1 PNPLA8 POMT2 PPAN PPAN-P2RY11 PPIP5K2 PPP2R5A PRDM9 PRKCG PRKG2 PRMT3 PRPF18 PSMC1 PTPN2 PUM3 PYCR3 QSER1
RABEP2 RAD54B RAI1 RB1CC1 RBBP5 RCCD1 RFC1 RFTN1 RFWD3 RFX5 RGS5 RHPN2 RN7SKP270 RN7SL403P RN7SL93P RNA5SP283 RNA5SP474 RND1 RNF6 RNU4-62P RNU6-1003P RNU6-1340P RNU6-166P RNU6-386P RNU6-607P
RNU6-847P RORA RPL10 RPL29 RPL32P27 RPL36 RPL7AP6 RPLP2 RPPH1 RPS12 RPS20P17 RPS2P3 RRM1 RRN3P1 RSPH3 RYR3 SAR1A SARM1 SBNO2 SCAMP1 SCN3B SCRN3 SDAD1P3 SDC4 SH2B3
SIRT2 SLC22A11 SLC24A1 SLC25A16 SLC25A21 SLC39A3 SLC39A7 SLC44A1 SLC6A1 SLC7A2 SLFN12 SLX4IP SMAD1 SMARCD2 SMG1P3 SMG8 SNAP25 SNAP47 SNHG29 SNORD101 SNORD49A SNTB2 SOX9-AS1 SPAG1 SPATS2L
SPESP1 SPINK9 SPMIP10 SPNS1 SRD5A1 SRRM3 SRSF11 SSX7 ST3GAL2 STAG2 STARD10 STARD13 STAT2 STK33 STX18 STX18-AS1 STX4 SUGP1 SUMO1 SYCE2 TAF5L TAGAP-AS1 TARS2 TBC1D14 TBL2
TBPL1 TCEAL8P1 TCEANC TCF7L2 TCP11L2 TDRD3 TGFB1 THAP5 THOC6 TICRR TM7SF3 TMC5-AS1 TMEM150A TMEM177 TMEM274P TMEM41B TMPOP2 TMUB1 TNFRSF10B TNFRSF12A TOR1AIP1 TPRXL TRAF7 TRAPPC14 TRDMT1
TRIM15 TRIM55 TRIM9 TRPC4 TSC22D4 TTC1 TTLL13 TUBA1B TYK2 UBA5 UBC UBE2G1 UQCC3 UQCRH URB2 USP30 USP39 UTP4 VGLL3 VOPP1 VPS39 VPS50 VTN WASF1 WDPCP
WDR11 WDR11-DT WDR70 WEE2P1 WNT8A WTAPP1 WWC1 XPOT XXYLT1 YAE1 YAE1-DT Y_RNA Z98941.1 ZBTB7C ZC3HC1 ZDHHC4 ZFP30 ZFYVE27 ZNF217 ZNF219 ZNF226 ZNF274 ZNF280B ZNF283 ZNF331
ZNF395 ZNF441 ZNF540 ZNF548 ZNF568 ZNF585B ZNF586 ZNF638 ZNF675 ZNF688 ZNF697 ZNF829 ZNF875 ZRANB3 ZSCAN21 ZSWIM4

Factor: ZNF577 (zinc finger protein 577)
